Organism: Homo sapiens
Source: Enrichr library HuBMAP ASCTplusB augmented 2022
Set type: marker genes of a cell type
Resource: https://hubmapconsortium.github.io/ccf-asct-reporter/

Genes (110):
FCER2, IGHV4-59, KLHL14, CXCR4, IGKC, IGLC7, IGHV5-51, CD38, C1orf115, IGKV2D-28, XBP1, IGKV3-15, DIRAS1, VPREB3, TXNDC11, RNF167, IGLV8-61, ITGAL, CD79A, IGHV1-46, BLNK, BHLHE41, IGHV3-11, DENND5B, IGHGP,
IGLV7-43, MS4A1, TNFRSF13C, IGLV4-69, IGKV2-24, WDR44, IGHV3-73, IGKV1-17, FCRLA, IGHA2, FCRL1, IGKV1-5, IGLV3-10, MTARC2, IGHV1-2, IGHV6-1, IGLV2-11, IGHV1-69-2, IGHG1, IGHV4-34, IGHV3-15, FCRL2, IGHG3, IGHV3-33, IGLC1,
CD22, IGHV3-23, IGLV6-57, IGHV4-39, IGLV2-23, IGHV4-61, SEC24A, IGHV3-43, CD27, PNOC, IGLV2-8, IGLV7-46, CR2, SPIB, IGHV3-21, IGKV1-16, IRF4, IGLV2-14, IGHG4, IGLV1-47, TRIM62, ZBTB32, IGHV3-74, IGLV3-21, IGHV3-7,
IGLV3-1, IGHV3-48, IGLV3-9, GNG7, CD19, IGLV1-40, TNFRSF13B, IGLV3-27, IGKV2D-29, IGKV1D-39, IGKV4-1, IGHA1, IGHM, IGLV3-19, ALPL, IGLV3-25, CR1, IGLC2, IGHV3-30, IGHG2, JCHAIN, IGLC3, IGKV3-11, IGLV1-51, IGKV1-33,
IGLL5, IGKV2-30, IGLV1-44, IGKV1-9, RELB, SDC1, IGHV2-5, IGHV3-53, CH17-60O17.5, IGKV3-20

Gene set: Plasma cell - Spleen
